Organism: Homo sapiens
Source: Rat Genome Database disease ontology annotations
Evidence codes: IAGP association of genotype and phenotype; ISO sequence orthology

Genes annotated directly (4):
- COL1A1 (collagen type I alpha 1 chain): treatment, ISO PMID:26578432
- COL3A1 (collagen type III alpha 1 chain): treatment, ISO PMID:26578432
- ERF (ETS2 repressor factor): IAGP from ClinVar PMID:25741868
- MAP2K1 (mitogen-activated protein kinase kinase 1): IAGP from ClinVar PMID:16439621

Further genes annotated to more specific terms (68):
- ABCC9 (ATP binding cassette subfamily C member 9)
- ABL1 (ABL proto-oncogene 1, non-receptor tyrosine kinase)
- ACTL6A (actin like 6A)
- AFF2 (ALF transcription elongation factor 2)
- ATN1 (atrophin 1)
- BRPF1 (bromodomain and PHD finger containing 1)
- CC2D2A (coiled-coil and C2 domain containing 2A)
- CCDC40 (coiled-coil domain 40 molecular ruler complex subunit)
- CEP290 (centrosomal protein 290)
- CHD7 (chromodomain helicase DNA binding protein 7)
- CHRNA7 (cholinergic receptor nicotinic alpha 7 subunit)
- CIC (capicua transcriptional repressor)
- COL1A2 (collagen type I alpha 2 chain)
- CPT2 (carnitine palmitoyltransferase 2)
- DNMT1 (DNA methyltransferase 1)
- EHMT1 (euchromatic histone lysine methyltransferase 1)
- EHMT2 (euchromatic histone lysine methyltransferase 2)
- FAT4 (FAT atypical cadherin 4)
- FBXL4 (F-box and leucine rich repeat protein 4)
- FGFR1 (fibroblast growth factor receptor 1)
- FGFR2 (fibroblast growth factor receptor 2)
- FREM2 (FRAS1 related extracellular matrix 2)
- GLI3 (GLI family zinc finger 3)
- GNPTAB (N-acetylglucosamine-1-phosphate transferase subunits alpha and beta)
- GRIN2B (glutamate ionotropic receptor NMDA type subunit 2B)
- HBB (hemoglobin subunit beta)
- HMGN2 (high mobility group nucleosomal binding domain 2)
- HUWE1 (HECT, UBA and WWE domain containing E3 ubiquitin protein ligase 1)
- IDUA (alpha-L-iduronidase)
- IPO8 (importin 8)
- KCNA1 (potassium voltage-gated channel subfamily A member 1)
- KDM5B (lysine demethylase 5B)
- KMT2A (lysine methyltransferase 2A)
- KMT5B (lysine methyltransferase 5B)
- LTBP4 (latent transforming growth factor beta binding protein 4)
- MEGF8 (multiple EGF like domains 8)
- METTL23 (methyltransferase 23, arginine)
- MID1 (midline 1)
- MT-CO1 (mitochondrially encoded cytochrome c oxidase I)
- MTOR (mechanistic target of rapamycin kinase)
- NAA15 (N-alpha-acetyltransferase 15, NatA auxiliary subunit)
- NOTCH2 (notch receptor 2)
- NSD1 (nuclear receptor binding SET domain protein 1)
- OCRL (OCRL inositol polyphosphate-5-phosphatase)
- OTOGL (otogelin like)
- PCSK5 (proprotein convertase subtilisin/kexin type 5)
- PIBF1 (progesterone immunomodulatory binding factor 1)
- PIK3CA (phosphatidylinositol-4,5-bisphosphate 3-kinase catalytic subunit alpha)
- PIK3R1 (phosphoinositide-3-kinase regulatory subunit 1)
- PIK3R2 (phosphoinositide-3-kinase regulatory subunit 2)
- PITX2 (paired like homeodomain 2)
- PLOD1 (procollagen-lysine,2-oxoglutarate 5-dioxygenase 1)
- QARS1 (glutaminyl-tRNA synthetase 1)
- RIN2 (Ras and Rab interactor 2)
- SALL1 (spalt like transcription factor 1)
- SETD5 (SET domain containing 5)
- SKI (SKI proto-oncogene)
- SLC2A10 (solute carrier family 2 member 10)
- SOS1 (SOS Ras/Rac guanine nucleotide exchange factor 1)
- SOX11 (SRY-box transcription factor 11)
- SOX9 (SRY-box transcription factor 9)
- TGFB2 (transforming growth factor beta 2)
- TNXB (tenascin XB)
- TRPM4 (transient receptor potential cation channel subfamily M member 4)
- TRPS1 (transcriptional repressor GATA binding 1)
- UBE2A (ubiquitin conjugating enzyme E2 A)
- UTP20 (UTP20 small subunit processome component)
- WWOX (WW domain containing oxidoreductase)

Disease: Ventral Hernia
A hernia caused by weakness of the anterior ABDOMINAL WALL due to midline defects, previous incisions, or increased intra-abdominal pressure. Ventral hernias include UMBILICAL HERNIA, incisional, epigastric, and spigelian hernias.
Identifier: DOID:9006325
Synonyms: Ventral Hernias
Parent terms: is a Abdominal Hernia
Child terms with annotated genes: umbilical hernia (68)
